cellular protein catabolic process (GO:0044257)
Saccharomyces cerevisiae, YeastEnrichr library GO Biological Process 2018

Set type: genes annotated to a Gene Ontology biological process

Genes (32):
YPF1 YOR062C HSL7 HSL1 MDM30 SNA2 REG1 SNA3 OMA1 APE3 VID22 YKR075C CDC28 VID24 APE1 PRB1 GID10 CYM1 SNT2 ASK10 PAI3 HEL1 SKP2 CPS1 PEP4
VID28 PEP5 MCK1 HEL2 STE23 PRC1 KEX1
